Gene set: HOP92
Species: Homo sapiens
Database: Harmonizome dataset CCLE Cell Line Gene CNV Profiles
Description: Non-small cell lung adenocarcinoma cell line. (BRENDA Tissue and Enzyme Source Ontology, BTO_0004085)
Set type: cell line
Association: gene-cell line associations by copy number variation of gene across cell lines
Measurement: copy number variation by microarray

High copy number (480):
RMDN2, SEMA6D, SUGCT, NOBOX, PIP, OR2A5, TAS2R40, CASP2, GSTK1, TMEM139, OR2F1, OR2F2, OR6B1, OR6V1, OR6W1P, TPK1, OR2A2, OR2A25, OR2A12, OR2A14, TAS2R60, ZYX, TAS2R41, FAM131B, EPHA1,
CLCN1, MIR548F4, OR9A2, COL26A1, TRPV5, SOFU1, KEL, EPHB6, TRPV6, CUL1, REPIN1, LOC728743, LINC00996, ZNF775, RARRES2, ZBED10P, LRRC61, GIMAP8, GIMAP4, GIMAP7, GIMAP6, GIMAP1, GIMAP1-GIMAP5, TMEM176B, TMEM176A,
GIMAP5, WDR86-AS1, CRYGN, MIR3907, AOC1, WDR86, GBX1, KCNH2, ASIC3, ABCB8, ASB10, SMARCD3, FASTK, TMUB1, NUB1, ABCF2, MIR671, CHPF2, CDK5, SLC4A2, ATG9B, NOS3, AGAP3, EZH2, XRCC2,
RHEB, BUB1, PRKAG2-AS1, PRKAG2, PDIA4, ZNF467, KRABD3, SSPOP, INSIG1, PAXIP1-AS2, PAXIP1-DT, PAXIP1, HTR5A-AS1, HTR5A, CNPY1, EN2, ZNF786, ACTR3B, ZNF425, ZNF398, C7orf33, SHH, RNF32, RNF32-DT, LOC285889,
LINC00244, MNX1, MNX1-AS1, LMBR1, NOM1, FABP5P3, LINC01003, MIR595, GALNT11, MIR153-2, GALNTL5, LOC100506585, ZNF777, ZNF746, ZNF767P, ZNF282, ZNF212, ZNF783, LOC155060, TAS2R39, UBE3C, DNAJB6, ATP6V0E2, ATP6V0E2-AS1, ZNF862,
GIMAP2, ESYT2, OR11H12, MIR5707, NCAPG2, LINC00689, VWC2, UPP2, FMN2, KMT2C, ZPBP, SPMIP7, VIPR2, PRSS1, DPP6, ACTR3C, MTRNR2L6, FIGNL1, IKZF1, ECHDC3, USP6NL, LINC00710, SFTA1P, CELF2-AS2, RPP38-DT,
RPP38, PPIAP30, DDC-AS1, DDC, MINDY3, OLAH, ACBD7, DYNC2I1, USP25, UPF2, MIR4480, CELF2, LOC283070, NUDT5, PHYH, MCM10, UCMA, NMT2, FAM171A1, PROSER2, PROSER2-AS1, EPHA1-AS1, CAMK1D, ITGA8, CUBN,
OPTN, KCNJ13, SFMBT2, MIR1265, TCAF1, CCDC3, CDC123, ARL5B, NSUN6, CDNF, SUV39H2, HSPA14, CNTNAP2, LINC00700, ITIH5, PRPF18, BEND7, GRB10, RSU1, ST8SIA6-AS1, LOC642426, TRDMT1, AHCYL2, HACD1, MIR4675,
GIGYF2, WDR91, CTAGE6, CYREN, TMEM140, STRA8, PRKCQ-AS1, ITIH2, KIN, ATP5F1C, LINC00200, TAF3, GATA3-AS1, PRKCQ, AGK, GATA3, TNPO3, TPI1P2, SLC39A12-AS1, MIR490, FAM180A, STMP1, SLC13A4, SLC39A12, NUP205,
SEPHS1, DCLRE1C, KIAA1549, ZC3HAV1L, CHRM2, CNOT4, LOC349160, KLF6, ZC3HAV1, FAM107B, POT1, HYAL6P, WASL, HYAL4, NDUFA5, LUZP6, MTPN, IQUB, ASB15, LMOD2, TSPAN33, SMO, LOC407835, ZNF800, MIR592,
VIM, CTAGE15, STRIP2, AGBL3, DIP2C-AS1, MIR5699, LOC154761, FLJ40288, IDI1, IDI2-AS1, IDI2, GTPBP4, WDR37, MIR4468, TMEM229A, PRSS37, OR9A4, CLEC5A, TAS2R38, TAS2R4, SSBP1, TAS2R3, TAS2R5, WEE2, WEE2-AS1,
DENND11, ARF5, GCC1, PAX4, FSCN3, SPAM1, LOC154872, GPR37, PITRM1-AS1, LOC100130880, CREB3L2, PITRM1, TMEM213, PTN, DGKI, ATP6V0A4, METTL2B, SVOPL, GARIN1A, FRMD4A, LINC01000, CACNB2, ATP6V1F, LOC100130705, KCP,
IRF5, CCDC136, OPN1SW, CALU, FLNC, GARIN1B, TAS2R16, PLXNA4, ADARB2-AS1, ST8SIA6, RNF133, RNF148, BPGM, LOC399715, AKR1B1, SLC35B4, TCAF2, IL15RA, FBH1, ANKRD16, LRGUK, MIR3155A, MIR3155B, RBM17, LARP4B,
CLEC2L, KLRG2, FMC1, HIPK2, IL2RA, MIR129-1, LEP, MIR593, PRRT4, RBM28, IMPDH1, TRIM24, GDI2, ADARB2, LUC7L2, FMC1-LUC7L2, LOC100129148, IFT56, HILPDA, SND1-IT1, PLXDC2, NDUFB2-AS1, NDUFB2, ADCK2, AKR1D1,
SLC13A1, DENND2A, PODXL, KDM7A-DT, MKRN1, RAB19, SLC37A3, MRPS33, LINC00707, LOC93432, FEZF1, FEZF1-AS1, MOXD2P, CALD1, SMKR1, AKR1B15, AKR1B10, CPA1, MEST, MIR335, CEP41, MESTIT1, SSMEM1, CPA2, CPA5,
ZMYND11, CPA4, PFKP, UBN2, LRRC4, MEIG1, PFKFB3, TBXAS1, KDM7A, MGC27345, C1QL3, UCN3, CALML5, TUBAL3, CALML3, NET1, LINC00701, AASS, PTPRZ1, KLF14, TSGA13, ASB13, COPG2, EXOC4, KLHDC10,
LINC-PINT, TMEM209, AKR1C8, DIP2C, MIR96, MIR182, MIR183, RNA5SP244, NRF1, STAM, PTER, UBE2H, TASOR2, CADPS2, PARP12, MKLN1, AKR1C4, LINC00705, MANCR, MIR29B1, MIR29A, AKR1C3, GRM8, SEC61A2, AKR1E2,
AKR1C6P, TSPAN12, WNT16, ING3, ZC3HC1, PTF1A, MSRB2, SND1, TMEM178B, LRRN3, AKR1C1, CHCHD3, BIN1, DHTKD1, CPED1, EBLN1, LOC100130992, FAM3C, LOC100499489, SPAG6, AKR1C2, ARMC3, PRSS58, DNAJC1, GPR85,
PPP1R3A, SMIM30, TMEM168, MIR1915, MIR1915HG, SKIDA1, ZNF277, COMMD3, EIF3IP1, OTUD1, NEBL-AS1, SAMTOR, COMMD3-BMI1, BMI1, KCND2, C10orf67, MIR3666, ANKRD7, LSM8, FOXP2, NEBL, MLLT10, IFRD1, LSMEM1, DOCK4,
TSPAN14, MAT1A, DYDC2, DYDC1, CTTNBP2

Low copy number (256):
MIR329-1, LOC100505718, CA12, MIR323A, EXOC3L4, MIR1197, MIR758, SULT2A1, SNAR-F, TMEM51-AS1, MIR329-2, ERC1, CACNG3, WNT5B, RNF144B, KRTAP1-1, GOLGA6L4, LOC440300, GOLGA2P7, TBC1D22A, CHFR, UNC5D, KANK1, PRH1-PRR4, ARHGAP18,
TMEM244, NBPF14, IMMP1L, DCDC1, PAX6, RCN1, ARL14EP, FSHB, KCNA4, SEC24B-AS1, BANK1, LPAR3, FBLN5, KRTAP2-1, TAS2R20, CTU2, ABCC6, PAX6-AS1, SEC24B, ENPP1, CTAGE9, OR2A4, CCN2, ARG1, SMLR1,
GPR139, MBNL1, WT1, LOC642423, ENPP3, MED23, EPB41L2, CKMT2-AS1, MAGEB18, CKMT2, AKAP7, MPPED2, ELP4, TAS2R31, L3MBTL3, SAMD3, PPIAL4E, WT1-AS, LOC729506, SNAR-C5, SNAR-A13, SNAR-A12, SNAR-C2, SNAR-C1, SNAR-A2,
SNAR-A1, SLC6A5, SELENOT, ETV5, HSD3BP4, FAT2, CIT, SHF, LIPC, LAMA2, GOLGA8T, MIR654, MIR487B, MIR381, MIR1185-1, MIR889, MIR539, MIR495, MIR300, MIR494, MIR376C, MIR1193, MIR376B, MIR376A2, MIR376A1,
MIR1185-2, MIR543, DSCAML1, TAS2R46, MIR134, MIR487A, MIR656, MIR382, MIR154, MIR323B, MIR541, MIR377, MIR410, MIR369, MIR496, MIR412, MIR485, MIR409, MIR668, MIR655, BAGE, MGAT5, LINC02249, SCUBE1, POFUT3,
NBPF15, TAS2R19, MEG9, CHRFAM7A, TMEM200A, PGRMC2, NRXN3, ERCC2, NAIP, GUSBP9, RGS21, SLIRP-OT1, SLIRP, ALKBH1, SPTLC2, SNW1, NOXRED1, MIR1260A, NGB, PRR32, RGS13, RGS1, GSTZ1, TMED8, SAMD15,
POMT2, VIPAS39, AHSA1, THOC2, RFX7, ISM2, RGS2, GLRX2, MIR1278, MNS1, RO60, TEX9, XIAP, UCHL5, LOC100631378, TPTE, TMEM63C, BAGE3, BAGE2, BAGE4, DCAF12L1, PPIAL4G, RUMY4, ANKRD20A12P, NDUFB1,
ATXN3, CPSF2, ADCK1, GOLGA5, GLI3, TRIP11, COX8C, LYSET, MOAP1, GON7, UBR7, CHGA, ITPK1-AS1, FCGBP, SEL1L, IFI27L2, PTPN21, LGMN, GSKIP, ATG2B, DCAF12L2, BTBD7, SERPINA10, PPP4R4, IFI27L1,
IFI27, FAM181A, FAM181A-AS1, TCL1A, TCL1B, TCL6, CCDC197, SERPINA5, SERPINA4, SERPINA13P, SERPINA12, SERPINA11, SERPINA9, SPATA7, SYNE3, GLRX5, SCARNA13, SNHG10, SLC25A47, EML1, SNORD113-2, MEG8, SNORD113-1, SNORD113-4, MIR2392,
MIR431, MIR493, SNORD114-1, SNORD114-6, SNORD114-3, SNORD114-2, MIR665, SNORD114-5, SNORD114-4, MIR337, MIR432, SNORD113-9, SNORD113-5, SNORD113-6, SNORD113-7, MIR433, MIR127, MIR136, RTL1, PAPOLA, AK7, DLK1, ZC3H14, DICER1, MIR3173,
HHIPL1, SERPINA1, DDX24, OTUB2, SLC25A29, MIR345
